Organism: Mus musculus
Source: Gene Ontology annotations
Aspect: biological process
Evidence codes: ISO sequence orthology

Genes annotated directly (1):
- Nt5dc2 (5'-nucleotidase domain containing 2): involved in, ISO

GO term: negative regulation of dopamine biosynthetic process
Any process that stops, prevents or reduces the frequency, rate or extent of dopamine biosynthetic process.
Identifier: GO:1903180
Synonyms: down regulation of dopamine anabolism; down regulation of dopamine biosynthesis; down regulation of dopamine biosynthetic process; down regulation of dopamine formation; down regulation of dopamine synthesis; down-regulation of dopamine anabolism
Parent terms: is a negative regulation of biosynthetic process; is a negative regulation of dopamine metabolic process; is a regulation of dopamine biosynthetic process
Regulates: negatively regulates dopamine biosynthetic process
